Organism: Danio rerio
Source: ZFIN single-gene phenotypes, by affected structure or process
Aspect: biological process

Genes whose perturbation gives this phenotype (1):
- sfpq (splicing factor proline/glutamine-rich): (disrupted) sfpq<kg41/kg41>; knu3Tg ZDB-PUB-221123-8

Further genes annotated to more specific terms (3):
- prpf31 (PRP31 pre-mRNA processing factor 31 homolog (yeast))
- scarna1
- snrpc (small nuclear ribonucleoprotein polypeptide C)

Phenotype: regulation of mRNA splicing, via spliceosome
Any process that modulates the frequency, rate or extent of mRNA splicing via a spliceosomal mechanism.
Identifier: GO:0048024
Synonyms: regulation of nuclear mRNA splicing, via spliceosome
Parent terms: is a regulation of RNA splicing; is a regulation of mRNA processing
Regulates: regulates mRNA splicing, via spliceosome
Child terms with annotated genes: regulation of alternative mRNA splicing, via spliceosome (4)
